Organism: Candida tropicalis MYA-3404
Source: Gene Ontology annotations
Aspect: biological process
Evidence codes: IEA electronic annotation

Genes annotated directly (1):
- SIT1 (siderophore transporter): acts upstream of or within, IEA

GO term: ferrichrome import into cell
A process in which ferrichrome is transported into the cell by specific cell surface receptors. Ferrichromes are any of a group of growth-promoting Fe(III) chelates formed by various genera of microfungi. They are homodetic cyclic hexapeptides made up of a tripeptide of glycine (or other small neutral amino acids) and a tripeptide of an N'acyl-N4-hydroxy-L-ornithine.
Identifier: GO:0042928
Parent terms: is a ferric-hydroxamate import into cell; is a nitrogen compound transport
